Hipposideros diadema: curated Gene Ontology annotations
Source: UniProt-GOA
Evidence codes: ISS sequence or structural similarity

NADH dehydrogenase (ubiquinone) activity (molecular function, GO:0008137)
- MT-ND1 (NADH-ubiquinone oxidoreductase chain 1): enables, ISS

mitochondrial inner membrane (cellular component, GO:0005743)
- MT-ND1: located in, ISS

mitochondrial electron transport, NADH to ubiquinone (biological process, GO:0006120)
- MT-ND1: involved in, ISS

mitochondrial respiratory chain complex I assembly (biological process, GO:0032981)
- MT-ND1: involved in, ISS
